Relations of Saccharomyces cerevisiae ARL3 in curated interaction databases, through Pathway Commons

ARL3 interacts with ARL1 (BioGRID) [PMID 22767516]; CCR4 (BioGRID) [PMID 29158339]; CCT2 (IntAct) [PMID 19536198]; CDC123 (IntAct) [PMID 16554755]; ERG28 (IntAct) [PMID 10688190]; MND1 (IntAct) [PMID 10688190]; NAB2 (BioGRID) [PMID 19840948]; SSA1 (IntAct) [PMID 19536198]; SSA2 (IntAct) [PMID 19536198]; SYS1 (BioGRID) [PMID 15077114].